Organism: Homo sapiens
Source: Human Phenotype Ontology gene annotations

Genes with this phenotype in their diseases (2):
- COCH (cochlin): autosomal dominant nonsyndromic hearing loss 9 (OMIM:601369)
- DKK1 (dickkopf Wnt signaling pathway inhibitor 1): Arnold-Chiari malformation type I (ORPHA:268882, frequent)

Further genes annotated to more specific terms (11):
- CCM2 (CCM2 scaffold protein)
- COQ6 (coenzyme Q6, monooxygenase)
- HRAS (HRas proto-oncogene, GTPase)
- KARS1 (lysyl-tRNA synthetase 1)
- KRIT1 (KRIT1 ankyrin repeat containing)
- LZTR1 (leucine zipper like post translational regulator 1)
- NF2 (NF2, moesin-ezrin-radixin like (MERLIN) tumor suppressor)
- PDCD10 (programmed cell death 10)
- PIK3CA (phosphatidylinositol-4,5-bisphosphate 3-kinase catalytic subunit alpha)
- SMARCB1 (SWI/SNF related BAF chromatin remodeling complex subunit B1)
- SPRED1 (sprouty related EVH1 domain containing 1)

Phenotype: Abnormal vestibulocochlear nerve morphology
Any structural anomaly of the vestibulocochlear nerve. The vestibulocochlear nerve consists of the vestibular and cochlear nerves, also known as cranial nerve eight (CN VIII). Each nerve has distinct nuclei within the brainstem. The vestibular nerve is primarily responsible for maintaining body balance and eye movements, while the cochlear nerve is responsible for hearing.
Identifier: HP:0009591
Synonyms: Abnormal eighth cranial nerve morphology; Abnormality of the vestibulocochlear nerve; Abnormality of the VIIIth cranial nerve
Parent terms: is a Abnormal cranial nerve morphology
Child terms with annotated genes: Vestibular schwannoma (11)
